# maltose transport

Organism: Drosophila melanogaster
Source: Gene Ontology annotations
Aspect: biological process
Evidence codes: IDA direct assay

The directed movement of maltose into, out of or within a cell, or between cells, by means of some agent such as a transporter or pore. Maltose is the disaccharide 4-O-alpha-D-glucopyranosyl-D-glucopyranose, an intermediate in the catabolism of glycogen and starch.

Shown not to apply (1):
- Tret1-1 (Trehalose transporter 1-1): involved in, IDA PMID:20035867

Identifier: GO:0015768
Parent terms: is a disaccharide transport
